Transcription factor: SKI (SKI proto-oncogene)
Species: Homo sapiens
Database: ChEA3 tissue library, prostate
Content: genes co-expressed with the factor in samples of this tissue

Co-expressed genes (300):
MIB2, ACAP3, NPHP4, ZNF362, TRIM62, SLC35E2B, ZBTB48, CASZ1, PRKCZ, MEGF6, CROCC, HEYL, INTS11, H6PD, SYTL1, MAST2, MORN1, SLC35E2A, CLSTN1, SCNN1D, FAM229A, MKNK1, ARID1A, AHDC1, C1orf159,
HSPG2, ZBTB40, SLC5A9, FBXO44, RP11-680G24.4, GLIS1, TSSK3, SDF4, SLFNL1, DCDC2B, CROCCP2, DMAP1, ARHGEF10L, SSBP3, ATAD3B, RP11-5P18.1, CC2D1B, CLCN6, AGO1, RSPO1, CELA2A, RP4-633I8.3, VWA1, RP11-496H15.2, RP4-657E11.10,
MAP3K6, RP4-740C4.5, TNFRSF14, RP11-345P4.6, LDLRAP1, AJAP1, PLEKHN1, HSPE1P27, PGAM1P11, CPLX4, IARS2P1, UBE2V2P3, RP1-134O19.3, RP11-184I16.3, KIAA0319L, RP11-132G19.3, RP11-487E1.2, RP11-486B10.4, WNT4, OXCT2, SLC2A3P2, RP11-201O14.2, WDTC1, KRT18P57, VDAC2P3,
PER3, BTBD6P1, RP4-654C18.1, RPS15AP6, CHD5, CELA2B, PRSS40A, ST3GAL3, CARM1LP, CCDC163, RP11-275F13.3, BSDC1, TAS1R1, NDE1P2, RPL23AP17, SLC45A1, FAAH, RP5-1115A15.2, HTR6, CCNL2, RP11-446E24.4, RP11-475E11.9, TMA16P2, ATXN7L2, PANO1,
L1TD1, UNC45B, SNTG1, ZBTB17, RP5-882O7.1, BMP8A, HSPE1P10, SCMH1, RP11-767N6.2, HSD3BP5, UBE4B, RERE, CDCP2, LURAP1, MDS2, WRAP73, ANGPTL7, GJA4, A3GALT2, ZSWIM5, TMEM201, MASP2, RP4-631H13.6, SYT6, CLCN3P1,
CROCCP3, RP4-641G12.3, RP11-91A18.1, WASH2P, ACTG1P20, HSD3B2, DMBX1, RP11-335E14.1, FAAP20, AL355480.3, WASF2, RP11-490K7.4, BSND, SLC25A6P3, RP11-730A19.5, RP11-182I10.1, MSH4, RP4-713B5.2, SPATA1, DYNLT4, IQCC, HES4, RP5-1155K23.4, OR6K1P, GABRD,
RP4-803A2.2, NOC2LP2, RP5-994D16.12, PPP1R8P1, HNRNPA1P68, TAFA3, TEX38, AL445183.1, CCDC24, AKR7L, TIE1, AC093826.1, MMP23B, RP11-460I13.6, SDC3, RP11-201O14.1, NANOGP1, DLGAP3, PAX4, PRDM16, LRRC10, AMIGO1, AC243945.1, CFL1P3, MOB3C,
MTMR9LP, CLEC4C, GPN2, CIROZ, CCDC28B, OXCT2P1, GTF2IRD2P1, ELAVL4, AKR7A3, RP11-44F14.1, LRRC41, TTBK1, SELENON, CCDC17, CSMD2, PRDX3P2, RP11-426L16.10, STK40, RP4-665N4.4, SYPL2, UBE2J2, KIF1B, CASP9, RP4-730K3.3, ARMH1,
PANK4, RP11-305E17.4, CNKSR1, MPL, SZT2, DNAI3, CD300LD, RP11-58A11.2, RP11-456J20.1, RP4-609E1.2, DRC3, RPEP3, RP1-39G22.4, DISP3, RPL7P7, GRIK3, RP11-310N16.1, CTD-2192J16.17, SLC30A2, CYLC2, TSEN15P2, CPLANE2, NAP1L4P1, DFFB, CAGE1,
FBXO42, P3H1, FAM167B, RPS15AP10, ZNF736P9Y, GEMIN8P4, RP13-15M17.1, SMIM1, KDM4A, AZIN2, TFAP2E, BRI3P1, RP11-422P24.9, CALML6, C1QTNF12, AC008914.1, ZSCAN20, RP11-291L22.9, ST6GALNAC3, LYL1, RPL7P8, RP3-476K8.4, KCNA3, AP001052.1, RP11-486A14.1,
RP4-603I14.3, NHSL3, ELOCP19, COL24A1, NBPF4, FAM178B, CFAP276, MIIP, FTH1P1, ANKRD13C-DT, RP4-700A9.1, KCNA2, SPAG17, RP11-4K3__A.3, GPR157, ACP7, DYNLT5, BMP8B, RP4-591B8.2, TMCO4, EVA1B, DDX11L1, CYB561D1, RP11-163G10.4, KLHL17,
NPPA, RPS26P15, CROCCP1, RP4-533D7.3, RP11-223J15.2, RP4-714D9.4, PHF13, PLPPR4, SLC66A1, TMEM234, RP11-345P4.11, TLR12P, ANAPC10P1, SLC25A34, FOXJ3, RPL15P1, TMEM222, RPL23AP19, GAPDHP27, KNCN, CFAP57, AC010886.2, RP11-570L14.1, TAL1, RP11-54O7.10
